# mitochondrial translational termination

Organism: Mus musculus
Source: Gene Ontology annotations
Aspect: biological process
Evidence codes: IBA biological aspect of ancestor; IEA electronic annotation; ISO sequence orthology; ISS sequence or structural similarity

The process resulting in the release of a polypeptide chain from the ribosome in a mitochondrion, usually in response to a termination codon (note that mitochondria use variants of the universal genetic code that differ between different taxa).

Genes annotated directly (4):
- Mtrf1l (mitochondrial translational release factor 1-like): involved in, ISS; IBA; IEA; ISO
- Mrrf (mitochondrial ribosome recycling factor): involved in, IBA; IEA
- Mtrf1 (mitochondrial translational release factor 1): involved in, ISS; IBA; IEA; ISO
- Mrpl58 (mitochondrial ribosomal protein L58): involved in, ISS; IBA; IEA; ISO

Identifier: GO:0070126
Synonyms: mitochondrial translation termination
Parent terms: is a translational termination; part of mitochondrial translation
